starch binding
Xenopus tropicalis, Gene Ontology annotations

Binding to starch.

Identifier: GO:2001070
Parent terms: is a polysaccharide binding
Aspect: molecular function
Evidence codes: IEA electronic annotation

Genes annotated directly (3):
- epm2a (epilepsy, progressive myoclonus type 2A, Lafora disease (laforin)): enables, IEA
- gpcpd1 (glycerophosphocholine phosphodiesterase 1): enables, IEA
- stbd1 (starch binding domain 1): enables, IEA
